GO term: regulation of circadian sleep/wake cycle, REM sleep
Species: Homo sapiens
Database: Gene Ontology annotations
Description: Any process that modulates the frequency, rate or extent of rapid eye movement (REM) sleep.
Identifier: GO:0042320
Synonyms: regulation of REM sleep
Parent terms: is a regulation of circadian sleep/wake cycle, sleep
Regulates: regulates circadian sleep/wake cycle, REM sleep
Child terms with annotated genes: negative regulation of circadian sleep/wake cycle, REM sleep (2); positive regulation of circadian sleep/wake cycle, REM sleep (1)
Aspect: biological process
Evidence codes: IEA electronic annotation; ISS sequence or structural similarity

Genes annotated directly (2):
- CARTPT (CART prepropeptide): involved in, IEA
- CHRNB2 (cholinergic receptor nicotinic beta 2 subunit): involved in, ISS

Further genes annotated to more specific terms (3):
CRH, GHRH, GHRL
